# pyridoxine biosynthetic process

Organism: Candida dubliniensis CD36
Source: Gene Ontology annotations
Aspect: biological process
Evidence codes: IEA electronic annotation

The chemical reactions and pathways resulting in the formation of pyridoxine, 2-methyl-3-hydroxy-4,5-bis(hydroxymethyl)pyridine, one of the vitamin B6 compounds.

Genes annotated directly (1):
- PDX3 (pyridoxamine-phosphate oxidase): acts upstream of or within, IEA

Identifier: GO:0008615
Synonyms: pyridoxine anabolism; pyridoxine biosynthesis; pyridoxine formation; pyridoxine synthesis
Parent terms: is a pyridoxine metabolic process; is a vitamin B6 biosynthetic process
